intramolecular phosphotransferase activity
Xenopus laevis, Gene Ontology annotations

Catalysis of the transfer of a phosphate group from one position to another within a single molecule.

Identifier: GO:0016868
Synonyms: intramolecular transferase activity, phosphotransferases; phosphomutase activity; phosphotransferase activity, with regeneration of donors, apparently catalyzing intramolecular transfers
Parent terms: is a intramolecular transferase activity
Child terms with annotated genes: bisphosphoglycerate mutase activity (6); phosphoacetylglucosamine mutase activity (1); phosphoglucomutase activity (2); phosphomannomutase activity (3); phosphoglycerate mutase activity (6)
Aspect: molecular function
Evidence codes: IEA electronic annotation

Genes annotated directly: enables, IEA (10):
pgam1.L, pgam2.L, pgam1.S, pgm1.S, bpgm.S, pgam2.S, pgm1.L, bpgm.L, pgm3.L, pgm2l1.L

Further genes annotated to more specific terms (3):
- pmm1.S (phosphomannomutase 1 S homeolog)
- pmm2.L (phosphomannomutase 2 L homeolog)
- pmm1.L (phosphomannomutase 1 L homeolog)
